# Stem cell:Amniotic Membrane

Organism: Homo sapiens
Source: Enrichr library CellMarker Augmented 2021
Set type: marker genes of a cell type
Resource: http://biocc.hrbmu.edu.cn/CellMarker/

Genes (101):
ABCG2, ADGRL4, AFAP1L1, AHNAK, ANXA1, ANXA2, ANXA8, ANXA8L1, ARHGAP31, ATP10D, AXL, BNC1, C1R, C1S, CAPN2, CAST, CAV1, CAV2, CCDC80, CD109, CD44, CD59, CFH, CLCA2, CLIP4,
COL12A1, COL17A1, COL4A1, COPZ2, CRIM1, CSF1, CYBRD1, DAB2, EFEMP1, EHD2, ELK3, EMP1, EPAS1, EVC2, FAP, FBN1, FRMD6, GBP1, GJA1, GNG11, GPNMB, HEG1, HRH1, HTRA1, IFI16,
IGFBP7, IL6ST, ITGBL1, ITPRIPL2, KRT14, LAMB3, LGALS1, LGALS3, LPAR1, LTBP2, MDFIC, MMP14, MMP2, MRC2, MYOF, NNMT, NR3C1, NRP2, NT5E, OLFML2A, OSMR, P3H2, PDCD1LG2, PLA2G4A, PLAU,
PLSCR4, POSTN, PXDC1, RAB34, RIN2, ROBO4, SERPINE1, SGK1, SNAI2, SPARC, SRPX2, STOM, SVEP1, SYNPO, TGFBI, TGFBR2, TGM2, THBD, THSD1, TIMP3, TM4SF1, TNC, TP63, TWIST2, VEGFC,
VIM
